Organism: Rattus norvegicus
Source: Gene Ontology annotations
Aspect: biological process
Evidence codes: IEA electronic annotation

Genes annotated directly (1):
- Ids (iduronate 2-sulfatase): involved in, IEA

Further genes annotated to more specific terms (211):
AABR07002848.1, AABR07028748.1, AABR07071101.1, AC110981.1, Ada, Adamts12, Adamts20, Adamts4, Adpgk, Aldh1a1, Aldoa, Aldoart2, Aldob, Aldoc, Amdhd2, Ampd3, Aoah, Arsa, Arsb, Bcl2l13, Bpgm, Btk, Cd44, Cda, Cela1,
Cemip, Cemip2, Chi3l1, Chi3l3, Chia, Chit1, Col6a1, Ctbs, Ctsl, Dctpp1, Dera, Dnph1, Dpyd, Dpys, Dut, Edem3, Eno1, Eno2, Eno3, Eno4, Enpp1, Enpp4, ENSRNOG00000063421, ENSRNOG00000066746, Entpd1,
Entpd4, Entpd5, Entpd6, Entpd7, Fabp1, Fbxo17, Fbxo2, Fbxo27, Fbxo44, Fbxo6, Fgf2, Fkrp, Foxk1, Foxk2, Fuca1, Fuca2, Galc, Galk1, Galns, Galt, Gapdh, Gapdhl10, Gapdhl2, Gapdhl3, Gapdhs,
Gba1, Gba2, Gba3, Gck, Gda, Gla, Glb1, Gm2a, Gnat1, Gnpda1, Gnpda2, Gns, Gpc1, Gpd1, Gpd1l, Gpd1l2, Gpd1l3, Gpi, Gusb, Hexa, Hexb, Hgsnat, Hint1, Hint1l2, Hk1,
Hk2, Hk3, Hkdc1, Hmmr, Hprt1, Hpse, Hspa12a, Hyal1, Hyal2, Hyal3, Hyal4, Hyal5, Idua, Itpa, Lct, Lipa, LOC108352348, LOC120096209, LOC120101714, LOC134480667, LOC134480898, LOC134481589, LOC134483923, LOC134485743, LOC246267,
Lyg1, Lyg2, Lyve1, Man2b1, Man2b2, Manba, Mfsd8, Mir100hgl, Mmp12, Mttp, Naga, Nagk, Naglu, Nccrp1, Neu1, Neu2, Neu3, Neu4, Ngly1, Npl, Nt5c, Nt5c1a, Nt5c1b, Nt5c2, Nt5c3a,
Nt5e, Nt5m, Nudt1, Nudt15, Nudt16, Nudt18, Nudt9, Pde10a, Pde1a, Pde2a, Pde4a, Pde4b, Pde4c, Pde4d, Pde5a, Pde7a, Pde8b, Pde9a, Pfkfb1, Pfkfb2, Pfkfb3, Pfkfb4, Pfkl, Pfkm, Pfkp,
Pgam1, Pgam2, Pgk1, Pgk1l1, Pgk2, Pglyrp1, Pglyrp2, Pglyrp3, Pglyrp4, Pklr, Pkm, Pkml1, Pnliprp2, Pnp, Psap, Renbp, Samhd1, Sgsh, Slc9a1, Spam1, Stab2, Stt3b, Sulf1, Sulf2, Tgfb1,
Tpi1, Tpi1l1, Tpi1l2, Tymp, Ucp2, Upb1, Upp1, Upp2, Urad, Urah, Xdh

GO term: carbohydrate derivative catabolic process
The chemical reactions and pathways resulting in the breakdown of carbohydrate derivative.
Identifier: GO:1901136
Synonyms: carbohydrate derivative breakdown; carbohydrate derivative catabolism; carbohydrate derivative degradation
Parent terms: is a catabolic process; is a carbohydrate derivative metabolic process
Child terms with annotated genes: aminoglycan catabolic process (33); glycoprotein catabolic process (40); lipopolysaccharide catabolic process (1); ribonucleotide catabolic process (110); glycolipid catabolic process (18); glycerol-3-phosphate catabolic process (4); amino sugar catabolic process (12); deoxyribose phosphate catabolic process (27); glycosyl compound catabolic process (19)
